Organism: Homo sapiens
Source: Harmonizome dataset HMDB Metabolites of Enzymes
Set type: metabolite
Association: protein-metabolite associations by manual literature curation
Measurement: association by literature curation

Genes (120):
PRKCQ CDC42BPB LPL UNC13B ARHGAP45 PLCG2 LIPF AWAT1 UNC13C PRKCZ VAV2 PRKD1 AWAT2 ARHGEF28 PLCH2 DGKA RASGRP2 TRPC6 PLEKHM3 DGKB PLPP3 PRKCG MOGAT2 STAC3 KSR1
LIPC DGKQ STAC2 TNS2 RASGRP1 PGS1 PLCG1 PLCD3 DGKI PRKD2 CDC42BPA VAV1 PLEKHM1 GMIP DGKH ARHGEF2 PRKCI RASSF1 PCYT1A PLPP2 CDIPT PLCB2 PNLIPRP1 STAC DGAT2
PRKCA PNPLA2 DAGLA PRKCH TRPC7 MYO9A RASGRP4 PNLIPRP2 LIPG DGAT1 RAF1 ROCK2 CDS2 PNPLA4 PLCB4 MOGAT1 DGKD AKAP13 CDS1 BRAF CHN2 LIPE TRPC3 AGK PLPP1
DGKE PLCE1 CDC42BPG CIT PLCD1 ARAF PNLIP SGMS1 PLCB3 CHN1 PLEKHM1P1 RAPGEF2 PLCH1 PNLIPRP3 RASGRP3 DGKG PNPLA3 PLCB1 RACGAP1 VAV3 DAGLB CEL KSR2 DGAT2L6 PITPNM1
CHPT1 SGMS2 MYO9B DGKZ PLCZ1 PRKCE DEF8 RASSF5 UNC13A PDZD8 MOGAT3 ARHGAP29 PRKD3 PRKCB DGKK PLCD4 GAL3ST1 ROCK1 SNTG1 PRKCD

Gene list: DG(18:4(6Z,9Z,12Z,15Z)/20:4(8Z,11Z,14Z,17Z)/0:0)
Link: http://www.hmdb.ca/metabolites/HMDB07345
